Set: HSAN Type IV
Species: Homo sapiens
Database: Enrichr library DisGeNET
Set type: genes associated with a disease
Resource: https://www.disgenet.org

Genes (10):
CCT4, DNMT1, NGF, NGFR, NTRK1, PKLR, RET, RETREG1, SCN11A, TRPV1
